# AMP deaminase activity

Organism: Gallus gallus
Source: Gene Ontology annotations
Aspect: molecular function
Evidence codes: IBA biological aspect of ancestor; IDA direct assay; IEA electronic annotation

Catalysis of the reaction: AMP + H2O = IMP + NH4+.

Genes annotated directly (3):
- AMPD1 (adenosine monophosphate deaminase 1): enables, IDA PMID:9114497; IEA; IBA
- AMPD2 (adenosine monophosphate deaminase 2): enables, IEA; IBA
- AMPD3 (adenosine monophosphate deaminase 3): enables, IEA

Identifier: GO:0003876
Synonyms: adenylate deaminase reaction
Parent terms: is a adenosine-phosphate deaminase activity
